Organism: Mus musculus
Source: miEAA, miRPathDB GO Molecular function mature

microRNAs (13):
mmu-miR-23b-3p, mmu-miR-449b, mmu-miR-135a-5p, mmu-miR-590-5p, mmu-miR-511-5p, mmu-miR-449a-5p, mmu-miR-582-5p, mmu-miR-5104, mmu-miR-34c-5p, mmu-miR-449c-5p, mmu-miR-23a-3p, mmu-miR-532-5p, mmu-miR-135b-5p

microRNA set: thyroid hormone receptor coactivator activity
